# regulation of nuclear receptor-mediated glucocorticoid signaling pathway

Organism: Mus musculus
Source: Gene Ontology annotations
Aspect: biological process
Evidence codes: IEA electronic annotation; IMP mutant phenotype

Any process that modulates the frequency, rate or extent of nuclear receptor-mediated glucocorticoid signaling pathway.

Genes annotated directly (2):
- Akap13 (A kinase anchor protein 13): acts upstream of or within, IMP PMID:16469733
- Nr3c1 (nuclear receptor subfamily 3, group C, member 1): involved in, IEA

Further genes annotated to more specific terms (13):
- Cry1 (cryptochrome circadian regulator 1)
- Per1 (period circadian clock 1)
- Clock (clock circadian regulator)
- Bdnf (brain derived neurotrophic factor)
- Ppp5c (protein phosphatase 5, catalytic subunit)
- Bmal1 (basic helix-loop-helix ARNT like 1)
- Phb1 (prohibitin 1)
- Lmo3 (LIM domain only 3)
- Crebrf (CREB3 regulatory factor)
- Cry2 (cryptochrome circadian regulator 2)
- Ntrk2 (neurotrophic tyrosine kinase, receptor, type 2)
- Ncoa2 (nuclear receptor coactivator 2)
- Psmc3ip (proteasome (prosome, macropain) 26S subunit, ATPase 3, interacting protein)

Identifier: GO:2000322
Synonyms: regulation of glucocorticoid receptor signaling pathway; regulation of glucocorticoid receptor signalling pathway
Parent terms: is a regulation of intracellular steroid hormone receptor signaling pathway
Regulates: regulates nuclear receptor-mediated glucocorticoid signaling pathway
Child terms with annotated genes: negative regulation of nuclear receptor-mediated glucocorticoid signaling pathway (8); positive regulation of nuclear receptor-mediated glucocorticoid signaling pathway (7)
